Gene set: ehs-1
Organism: Caenorhabditis elegans
Source: WormEnrichr library PPI Hubs BioGRID 2018
Set type: interaction partners of the named gene

Genes (14):
- apa-2 (AP-2 complex subunit alpha)
- R05G6.10 (Ras-GEF domain-containing family member 1B;Ras-GEF domain-containing protein)
- clic-1 (Clathrin light chain)
- abl-1 (F-actin binding domain-containing protein;Tyrosine-protein kinase;Tyrosine-protein kinase abl-1)
- ehs-1 (Eps15 (endocytosis protein) Homologous Sequence)
- itsn-1 (Intersectin-1;SH3 domain-containing protein)
- gei-18 (GEX Interacting protein)
- hgrs-1 (Hepatocyte growth factor-regulated tyrosine kinase substrate)
- stam-1 (Signal transducing adapter molecule 1)
- apb-1 (AP complex subunit beta)
- mel-26 (Protein maternal effect lethal 26;Protein roadkill)
- sorb-1 (SH3 domain-containing protein;Sorbin and SH3 domain-containing protein 1 homolog)
- T04C9.1 (Rho GTPase-activating protein 26;SH3 domain-containing protein)
- chc-1 (putative clathrin heavy chain 1)
